Structure: dorsal uterine cell
Species: Caenorhabditis elegans
Database: Alliance of Genome Resources curated wild-type expression
Description: cell forming dorsal epithelium in central region of the uterus; formed by fusion of four cells.
Identifier: WBbt:0006782
Parent terms: is a hermaphrodite somatic gonadal cell; is a syncytium; is a uterine epithelial cell; part of uterus

Genes expressed here (7):
- vab-23 (C4H2-type domain-containing protein): (Nematoda Life Stage, in situ reporter) PMID:21989912
- pat-3 (Integrin beta pat-3): (Nematoda Life Stage, in situ reporter) PMID:28135265
- sra-9 (Serpentine receptor class alpha-9): (L2 larva Ce, expression assay) PMID:32439759
- zmp-5 (Peptidase metallopeptidase domain-containing protein): (Nematoda Life Stage, in situ reporter) PMID:30686527
- cog-1 (Homeobox domain-containing protein): (Nematoda Life Stage, in situ reporter) PMID:12482710
- egl-17 (uncharacterized protein): (Nematoda Life Stage, in situ reporter) PMID:10993679
- lin-26 (Transcription factor lin-26): (Nematoda Life Stage, immunohistochemistry) PMID:9671593
